Therapeutic Target Database, clinical trial target

Drugs by highest clinical status
Phase 3: BA-058 (modulator)
Phase 2: GSK768974 (agonist); NPSP-795 (modulator); UNI-PH (1-34) (modulator)
Phase 1: PTH(7-34) liposomal cream (modulator)
Discontinued in Phase 2: Semparatide (modulator)
Investigative: BB-PTH 1-84 (modulator); PTHr pepducins (modulator); Hemoparatide (modulator); ZP-2307 (modulator); SDZ-PTS-893 (modulator)

Function: This is a specific receptor for parathyroid hormone. The activity of this receptor is mediated by G proteins which activate adenylyl cyclase. PTH2R may be responsible for PTH effects in a number of physiological systems. It may play asignificant role in pancreatic function. PTH2R presence in neurons indicates that it may function as a neurotransmitter receptor.
Class: GPCR secretin
Synonyms: PTHR2; PTH2R; PTH2 receptor
Gene: PTH2R
Target: Parathyroid hormone receptor (PTH2R)
